Organism: Homo sapiens
Source: miEAA, NPInter mature

microRNAs (68):
- hsa-miR-1180-3p
- hsa-miR-1229-3p
- hsa-miR-125b-2-3p
- hsa-miR-126-3p
- hsa-miR-1265
- hsa-miR-127-3p
- hsa-miR-1284
- hsa-miR-1293
- hsa-miR-1324
- hsa-miR-138-1-3p
- hsa-miR-138-2-3p
- hsa-miR-140-3p
- hsa-miR-148a-3p
- hsa-miR-148b-3p
- hsa-miR-152-3p
- hsa-miR-186-3p
- hsa-miR-1911-3p
- hsa-miR-202-3p
- hsa-miR-2052
- hsa-miR-20a-3p
- hsa-miR-216a-3p
- hsa-miR-224-3p
- hsa-miR-23b-3p
- hsa-miR-29a-3p
- hsa-miR-300
- hsa-miR-3142
- hsa-miR-3148
- hsa-miR-3161
- hsa-miR-3165
- hsa-miR-328-3p
- hsa-miR-335-3p
- hsa-miR-33a-3p
- hsa-miR-33b-3p
- hsa-miR-377-3p
- hsa-miR-381-3p
- hsa-miR-409-5p
- hsa-miR-425-3p
- hsa-miR-4257
- hsa-miR-4282
- hsa-miR-432-3p
- hsa-miR-450a-1-3p
- hsa-miR-500a-3p
- hsa-miR-511-5p
- hsa-miR-514a-3p
- hsa-miR-514b-3p
- hsa-miR-520d-3p
- hsa-miR-520f-3p
- hsa-miR-520g-3p
- hsa-miR-520h
- hsa-miR-524-3p
- hsa-miR-544a
- hsa-miR-548b-3p
- hsa-miR-548d-3p
- hsa-miR-580-3p
- hsa-miR-590-3p
- hsa-miR-607
- hsa-miR-615-3p
- hsa-miR-624-3p
- hsa-miR-626
- hsa-miR-629-3p
- hsa-miR-671-3p
- hsa-miR-7-1-3p
- hsa-miR-7-2-3p
- hsa-miR-767-3p
- hsa-miR-876-3p
- hsa-miR-877-3p
- hsa-miR-922
- hsa-miR-934

microRNA set: MED13L
